Organism: Mus musculus
Source: miEAA, miRTarBase mature

microRNAs (1):
mmu-miR-30e-5p

microRNA set: Grk5
